pyruvate metabolic process
Candida albicans SC5314, Gene Ontology annotations

The chemical reactions and pathways involving pyruvate, 2-oxopropanoate.

Identifier: GO:0006090
Synonyms: pyruvate metabolism
Parent terms: is a monocarboxylic acid metabolic process
Child terms with annotated genes: pyruvate decarboxylation to acetyl-CoA (4); glycolytic process (17); pyruvate biosynthetic process (1); pyruvate catabolic process (5)
Aspect: biological process
Evidence codes: IBA biological aspect of ancestor; IEA electronic annotation

Genes annotated directly (3):
- PYC2 (pyruvate carboxylase 2): acts upstream of or within, IEA
- LAT1 (dihydrolipoyllysine-residue acetyltransferase): acts upstream of or within, IEA
- LPD1 (dihydrolipoyl dehydrogenase): involved in, IBA

Further genes annotated to more specific terms (24):
GLK4 PDX1 PGI1 PDB1 PGK1 PFK2 GND1 FBA1 TDH3 IFE2 HXK1 HGT4 GPM1 GLK1 TPI1 PFK1 GPM2 IFE1 PDA1 CDC19 GRP2 ENO1 HXK2 CAALFM_C204340CA
